microRNA set: GO0006915 apoptotic process
Species: Mus musculus
Database: miEAA, miRWalk GO mature

microRNAs (82):
- mmu-let-7b-5p
- mmu-miR-101a-3p
- mmu-miR-106a-5p
- mmu-miR-106b-5p
- mmu-miR-10a-5p
- mmu-miR-122-5p
- mmu-miR-124-3p
- mmu-miR-125b-5p
- mmu-mir-132
- mmu-miR-132-3p
- mmu-miR-133a-3p
- mmu-miR-134-5p
- mmu-miR-135a-5p
- mmu-miR-136-5p
- mmu-miR-141-3p
- mmu-miR-146a-5p
- mmu-miR-148a-3p
- mmu-miR-149-5p
- mmu-miR-155-5p
- mmu-miR-15a-5p
- mmu-miR-16-5p
- mmu-miR-17-5p
- mmu-miR-181a-1-3p
- mmu-miR-181a-5p
- mmu-miR-181b-5p
- mmu-miR-183-5p
- mmu-miR-18a-5p
- mmu-miR-190a-5p
- mmu-miR-195a-5p
- mmu-miR-199a-5p
- mmu-miR-19b-3p
- mmu-miR-1a-3p
- mmu-miR-200a-3p
- mmu-miR-200b-3p
- mmu-miR-200c-3p
- mmu-miR-203-3p
- mmu-miR-205-5p
- mmu-miR-206-3p
- mmu-miR-20a-5p
- mmu-miR-20b-5p
- mmu-miR-210-3p
- mmu-miR-214-3p
- mmu-miR-216a-5p
- mmu-miR-217-5p
- mmu-miR-219a-5p
- mmu-miR-21a-5p
- mmu-miR-221-3p
- mmu-miR-223-3p
- mmu-miR-23a-3p
- mmu-miR-24-3p
- mmu-miR-26a-5p
- mmu-miR-27b-3p
- mmu-miR-297a-5p
- mmu-miR-298-5p
- mmu-miR-29b-3p
- mmu-miR-301b-3p
- mmu-miR-30e-5p
- mmu-miR-31-5p
- mmu-miR-324-3p
- mmu-miR-340-5p
- mmu-miR-34a-5p
- mmu-miR-34b-5p
- mmu-miR-34c-5p
- mmu-miR-351-5p
- mmu-miR-362-5p
- mmu-miR-363-3p
- mmu-miR-375-3p
- mmu-miR-425-5p
- mmu-miR-449a-5p
- mmu-miR-451a
- mmu-miR-466h-5p
- mmu-mir-483
- mmu-miR-486a-5p
- mmu-miR-497a-5p
- mmu-miR-503-5p
- mmu-miR-541-5p
- mmu-miR-709
- mmu-miR-758-3p
- mmu-miR-7b-5p
- mmu-miR-9-5p
- mmu-miR-92a-3p
- mmu-miR-93-5p
